Organism: Homo sapiens
Source: miEAA, NPInter precursor

microRNAs (1):
- hsa-mir-196a-2

microRNA set: COX6B1P1
